Organism: Caenorhabditis elegans
Source: Alliance of Genome Resources curated wild-type expression

Genes expressed here (4):
- hlh-2 (Helix-loop-helix protein hlh-2): (Nematoda Life Stage, immunohistochemistry) PMID:9187144
- egl-18 (Putative transcription factor egl-18): (Nematoda Life Stage, in situ reporter) PMID:11532911
- elt-6 (Transcription factor elt-6): (Nematoda Life Stage, in situ reporter) PMID:11532911
- ten-1 (EGF-like domain-containing protein;Teneurin-1;Tox-GHH domain-containing protein): (Nematoda Life Stage, in situ reporter) PMID:15936327

Structure: ABprapaap
embryonic cell
Identifier: WBbt:0006624
Parent terms: is a embryonic cell
